Organism: Homo sapiens
Source: Enrichr library DepMap WG CRISPR Screens Broad CellLines 2019
Set type: genes whose CRISPR knockout reduces the fitness of a cancer cell line
Resource: https://depmap.org/

Genes (323):
TEFM, CS, KDSR, LAMTOR1, KCNJ4, RAB18, GTSE1, ZNF526, USE1, PPIAL4D, COPS9, ARF1, MCM10, FDX2, DERL2, ADAR, ATP5PO, PITRM1, PTCD1, ACTG1, POLR1G, TIGD3, PDE12, ATP5PB, WRAP53,
MTCH2, NPAS4, FAM89B, HTRA2, MRPS18C, ACTR3, CPAMD8, GABPB2, H3C11, IMMP2L, SLC25A46, RAD50, HNRNPA1L2, KRTAP19-3, CDC42EP2, CTTN, H2BC3, RPUSD3, PRP4K, DDA1, ARF6, RNF126, H2BC15, CABP4, OSBP,
LST1, NUDT8, VPS52, UCHL5, CDKN2AIP, BRAT1, NEMF, PALB2, ATP5F1A, KIF20A, KLF7, MRPS28, LARP1, KPNA6, EAPP, NDUFA5, DPPA5, UBIAD1, LEMD2, NSUN4, BTF3, BRD2, XYLT2, SYT15, GPI,
RAB1B, PFDN4, KMT2D, TIMM8B, TSSK4, RFFL, MSL1, SLC35B2, XRCC4, BET1, EXT1, ATP23, SNRPA, COX19, ABT1, MAEA, HSPA13, MCRS1, TAF12, CLUH, SPECC1L, YME1L1, STN1, CAMLG, ERBB2,
NARS2, CEP295, PPP6R3, ERBB3, SCGB2A1, IMPDH1, INTS12, CCP110, SLC2A1, NDUFB2, NEUROG3, NAA40, MRPL23, SLC39A10, RELA, KNTC1, SP110, OST4, CASC3, H2BC10, C18ORF21, MRPS30, TMEM82, ALG6, EXOC2,
TBP, SNX32, CTSF, MRPL48, RANBP1, LIN54, C4A, TAF1A, CPAP, CENPO, PTDSS1, MAD2L1BP, ATP6V0E1, TSLIG1, CFB, SYVN1, GANAB, C17orf58, CTU1, PPP1R14B, C6orf15, NDUFA9, H2BC21, RBX1, MRPL22,
MRPL51, PUM1, SEMA3F, ATPAF2, EXT2, SOX9, ADAT3, RMND5A, MRPS15, VCPIP1, KEAP1, AHSA1, RHEB, PCNT, BAG6, LSM10, TIMM17A, TMEM165, SAP130, VPS45, FLII, ASCL5, IPO5, IER3IP1, DNAJA1,
HK2, ASF1B, PYURF, YPEL1, MEX3A, CCDC51, CENPP, TTLL5, UBE2G2, RBM5, MRPL24, GPR137, FIS1, SLBP, CNIH2, INO80C, ABCG1, YJEFN3, POLG, UBE3D, TFAP4, KRTAP5-9, PEX11B, DOLPP1, PINX1,
STT3A, TUBD1, SPTSSA, RBM33, CD2BP2, CIRSR, XPOT, POC1B, OPA1, FADD, HAX1, TRIP13, TENT4B, DHX29, USP19, LTBP3, ACD, CCDC12, LCMT1, RBSN, PPME1, DAXX, TIAL1, AMBRA1, KIF22,
PCNX3, H2AC18, MRPL46, SYNPO2L, PDZK1IP1, GATB, ACTR5, COQ5, NSMCE4A, TNPO1, FIBP, C12orf56, COQ7, MTX2, BRD8, SUDS3, TRIT1, RBFA, CSDE1, DDN, CKAP2, ELP4, VPS72, NME6, DPF2,
UBE2C, WWTR1, HSPA1B, ZNF506, TWF1, LARP4, MTERF4, CLPB, ZDHHC22, RNF25, NDUFB7, RFC1, NPIPA5, SLC4A5, FUBP1, INO80B, WDR83, PPHLN1, FCGR1BP, NAGLU, UBA6, TMEM242, POC1A, TMEM167A, KRTCAP2,
BIRC6, DDX39B, TIPRL, EAF1, SCNM1, SREBF1, SLC4A1AP, TRMT61A, CPNE5, CENPL, GATC, OGFOD1, GAB1, CWC25, CEP55, CEP135, MOGS, DCPS, CYB5B, BTBD9, ACACA, SMARCA5, ABCB10, PCSK9, CLK2,
EFR3A, MRM2, CAND1, TMT1A, CHCHD3, SLC25A28, ATP5MG, TM2D2, ALG8, ACLY, JTB, STX4, GRK2, RPUSD4, DTX2, APC, VDAC1, TVP23C, OR7G2, GPAT2, GPR45, NSD1, GPR61

Set: PECAPJ34CLONEC12
